Scorpaena plumieri: curated Gene Ontology annotations
Source: UniProt-GOA
Evidence codes: EXP inferred from experiment

extracellular region (cellular component, GO:0005576)
- P0DQV9 (B-type lectin plumieribetin): located in, EXP PMID:19850917
- A0A2P1BRQ0 (Cytolytic toxin-alpha): located in, EXP PMID:20493199; located in, EXP PMID:23933196
- P0DQV8 (C-type isolectin Sp-CL4): located in, EXP PMID:25576236
- A0A2P1BRP3 (Cytolytic toxin-beta): located in, EXP PMID:20493199; located in, EXP PMID:23933196
